phosphatidic acid biosynthetic process
Candida parapsilosis CDC317, Gene Ontology annotations

The chemical reactions and pathways resulting in the formation of phosphatidic acid, any derivative of glycerol phosphate in which both the remaining hydroxyl groups of the glycerol moiety are esterified with fatty acids.

Identifier: GO:0006654
Synonyms: phosphatidate biosynthesis; phosphatidic acid anabolism; phosphatidic acid biosynthesis; phosphatidic acid formation; phosphatidic acid synthesis
Parent terms: is a phosphatidic acid metabolic process; is a glycerophospholipid biosynthetic process
Aspect: biological process
Evidence codes: IEA electronic annotation

Genes annotated directly (2):
- CPAR2_703140 (bifunctional diacylglycerol cholinephosphotransferase/ethanolaminephosphotransferase): acts upstream of or within, IEA
- PLD1 (phospholipase D): acts upstream of or within, IEA
